SM3R.pa
Caenorhabditis elegans, WormBase anatomy annotations

post-embryonic cell of pedigree SM3R.pa

Identifier: WBbt:0007354
Parent terms: is a post-embryonic cell

Genes expressed here (1):
- dig-1 (Mesocentin): WBPaper00028377
